Organism: Homo sapiens
Source: ChEA3 tissue library, osteoblast
Content: genes co-expressed with the factor in samples of this tissue

Co-expressed genes (300):
SCYL2 LATS1 ZNF614 ZNF45 AMMECR1L ZNF542P NAP1L3 VCAN AFAP1 PAFAH1B1 ZNF146 ZMYND11 DESI2 HYCC1 IDE FBXO11 ABLIM1 SGPL1 PARVA RIMKLB MFAP3 NHSL2 ZFHX4 STK17A ZFR
WWP1 PITX2 RAB14 RC3H2 KRAS ZNF569 PRKD3 KLHL20 ADAMTS2 ATL1 ZFP69B C21orf140 EDIL3 KIF1B SYNJ2 ZNF260 ZNF649 TMEM117 HERC2P10 CILK1 B3GALNT1 ZFP3 SEC24B MTMR9 FOXJ2
IREB2 FHIP2A KMT5B ZNF507 CRHR2 WDFY1 PDZD8 SGMS2 CAMSAP2 VPS36 DACT1 SEC24D SLC37A3 DHX36 ZNF582 RP11-835E18.4 NUDT11 ZNF189 TGFBR1 OR2C3 ZNF449 ZHX1 TASOR2 HIVEP1 RWDD4
ZNF662 MAN1A2 PLEKHA8 RAB7B FAM86MP ACTR2 CALD1 ENAH PRPS1P2 PDLIM5 ZBTB11 RP11-508N22.9 ZNF30 KPNA3 PKDREJ XPNPEP1 ZNF354C SOX6 IRAK4 SLAIN2 ZNF343 QSER1 AZIN1 FZD7 PPIP5K2
KDM1B ZNF41 KBTBD8 NPR3 DPYSL3 RP11-585F1.6 ADSS2 EN1 NEO1 ANKH SLC4A4 DNAH10OS ZFP1 RAB30 ZNF616 DPY19L3 ZNF300 ZNF112 ANKRD50 CMKLR1 PAK2 DSTNP1 ZNF134 FYTTD1 SLC1A4
ZFP69 RP1-290F12.3 PPP3CB LRRC4C ZNF623 MYO1H TRMT13 MYNN FLRT3 GNAQ FCF1P2 CNKSR2 PABIR1 DSP SCAF11 ZFYVE16 ZNF491 RALGAPB NECTIN1 OTUD4 ALCAM BACE1 ZNF621 EXOG HYCC2
AKAP11 GHR PRDM2 MAP9 CCN2 IPO8 PLS3 ZNF329 WDR47 NIPBL PTP4A1 TRAF5 PHLDB2 MAP1B DDI2 UGDH ZNF615 AKT3 PAWR ZNF287 ZNF594 ZNF154 ZNF532 MBNL1 GLYAT
TMEM167B GAREM1 FSTL1 PAPSS1 DLX5 EXTL2 BMPR2 RDX LUZP1 CGGBP1 PRKACB C5orf24 ZBTB6 CDH12P2 THUMPD3 ALKBH8 KIAA0232 ZNF197 ZDHHC21 DGKI USP38 HIPK1 TRAPPC11 RP3-468K18.6 ANXA9
RP11-611L7.2 PHF20L1 ZNF420 CTTNBP2NL LPP NEMF MAP4K5 MSRB3 ZIC4 SYNJ1 DLX6 FAR1 ABHD13 UBLCP1 PPP2R5E ELMO2 ZC3H12B AFF4 RAB3GAP1 FBXO30 SYNC ZFP37 IGLV5-52 SIPA1L1 ZNF81
MTMR6 CMTR2 ANKRD13C MMGT1 AUTS2 RGPD3 MAPK1 TMEM43 RP11-540B6.3 PEAK1 PDIK1L TMEM168 LMBR1 IFT38 TYW3 ELMOD2 AADAT TEAD1 CDC37L1 PPP4R3B USP16 ZFP28 LLNLR-285B5.1 CCDC6 SMC5
RP11-589M4.4 CEP290 SNX25P1 ZNF671 ELOCP19 NHS KLHL9 CFAP97 CD101 CRK KLHL42 ZBED5 FEM1B SSR1 MTDH E2F5 NKAPL SLC35F4 MMP16 PTPN21 SLC38A1 LL0XNC01-116E7.1 ARMCX2 USP46 ZNF561
ZBTB21 STAM2 ZNF25 SDC2 RNF6 SEPTIN11 RP11-507K12.1 PALS1 LURAP1L RBAK SIAH1 DAAM1 WWTR1 CR2 DNAJC3 ARMCX4 SOS2 CPEB2 SENP7 PGM3 TOR1B EIF4E3 ZNF597 INSYN1 HEATR5A

Transcription factor: ZNF454 (zinc finger protein 454)
